Organism: Candida dubliniensis CD36
Source: Gene Ontology annotations
Aspect: biological process
Evidence codes: IEA electronic annotation

Genes annotated directly (1):
- GLR1 (glutathione-disulfide reductase): acts upstream of or within, IEA

GO term: cellular response to menadione
Any process that results in a change in state or activity of a cell (in terms of movement, secretion, enzyme production, gene expression, etc.) as a result of a menadione stimulus. Menadione (also called vitamin K3) is a naphthoquinone having a methyl substituent at the 2-position.
Identifier: GO:0036245
Synonyms: cellular response to vitamin K3
Parent terms: is a cellular response to vitamin K
